Set: ATPase activity (GO:0016887)
Species: Caenorhabditis elegans
Database: WormEnrichr library GO Molecular Function AutoRIF
Set type: genes linked to the term through PubMed papers that mention both

Genes (70):
- ubxn-6 (UBX domain-containing protein 6)
- pph-5 (Serine/threonine specific protein phosphatases domain-containing protein;Serine/threonine-protein phosphatase 5)
- pgp-1 (Multidrug resistance protein pgp-1)
- unc-23 (BAG domain-containing protein)
- lsy-2 (Zinc finger protein lsy-2)
- unc-43 (Calcium/calmodulin-dependent protein kinase II association-domain domain-containing protein;Calcium/calmodulin-dependent protein kinase type II)
- cdk-1 (Cyclin-dependent kinase 1)
- tpxl-1 (TPX2 domain-containing protein)
- dyn-1 (Dynamin)
- dma-1 (LRRCT domain-containing protein)
- noca-1 (Non-centrosomal microtubule array protein 1)
- cul-3 (Cullin family profile domain-containing protein;Cullin neddylation domain-containing protein;Cullin-3)
- chat-1 (CDC50 family protein chat-1)
- nmy-1 (Myosin-11)
- rpt-6 (26S proteasome regulatory subunit 8)
- smc-4 (Structural maintenance of chromosomes protein 4)
- cdc-42 (Cell division control protein 42 homolog)
- T16G12.1 (Putative aminopeptidase-2)
- asna-1 (ATPase asna-1)
- unc-68 (Ryanodine receptor)
- mes-4 (Histone-lysine N-methyltransferase mes-4)
- mei-2 (Meiotic spindle formation protein 2)
- itr-1 (Inositol 1,4,5-trisphosphate receptor itr-1)
- dnj-13 (DnaJ homolog subfamily B member 13)
- ced-13 (uncharacterized protein)
- wrn-1 (ATP-dependent helicase wrn-1)
- figl-1 (AAA domain-containing protein;Fidgetin-like protein 1;Spastin/Vps4 C-terminal domain-containing protein)
- mai-1 (ATPase inhibitor mai-1, mitochondrial)
- let-502 (Rho-associated protein kinase let-502)
- rme-1 (Dynamin-type G domain-containing protein)
- nmy-2 (Myosin-11)
- unc-116 (Kinesin heavy chain)
- gon-2 (LSDAT_euk domain-containing protein;Transient receptor potential channel)
- eff-1 (Protein kinase domain-containing protein)
- lin-35 (Retinoblastoma-like protein homolog lin-35)
- chk-1 (Serine/threonine-protein kinase chk-1)
- klp-7 (Kinesin-like protein)
- fbf-2 (Fem-3 mRNA-binding factor 2)
- egl-1 (Programmed cell death activator egl-1)
- catp-6 (Cation-transporting ATPase 13A3;Cation-transporting P-type ATPase N-terminal domain-containing protein;putative cation-transporting ATPase catp-6)
- mrck-1 (Serine/threonine-protein kinase mrck-1;non-specific serine/threonine protein kinase)
- mec-12 (Detyrosinated tubulin alpha-3 chain)
- rab-10 (Ras-related protein Rab-10)
- nud-2 (Protein nud-2)
- tat-1 (Phospholipid-transporting ATPase tat-1)
- hsp-90 (Heat shock protein 90)
- rab-5 (small monomeric GTPase)
- elt-2 (Transcription factor elt-2)
- atl-1 (Serine/threonine-protein kinase ATR;non-specific serine/threonine protein kinase)
- skn-1 (BZIP domain-containing protein;Protein skinhead-1)
- him-6 (RecQ-like DNA helicase blm-1)
- rho-1 (Ras-like GTP-binding protein rhoA)
- ubxn-3 (UBX domain-containing protein 3)
- gem-1 (MFS domain-containing protein)
- zen-4 (Kinesin-like protein)
- gld-1 (Female germline-specific tumor suppressor gld-1)
- dpy-27 (Chromosome condensation protein dpy-27)
- aspm-1 (Calponin-homology (CH) domain-containing protein)
- mei-1 (Meiotic spindle formation protein mei-1)
- mel-26 (Protein maternal effect lethal 26;Protein roadkill)
- drh-3 (Helicase ATP-binding domain-containing protein)
- glo-1 (Ras-related protein Rab)
- enpl-1 (Endoplasmin homolog)
- mai-2 (ATPase inhibitor mai-2, mitochondrial)
- pgp-13 (P-GlycoProtein related)
- ppfr-1 (Serine/threonine-protein phosphatase 4 regulatory subunit 1)
- lig-4 (DNA ligase IV)
- gbf-1 (Golgi-specific brefeldin A-resistance guanine nucleotide exchange factor 1 homolog)
- cls-2 (Protein CLASP-2;TOG domain-containing protein)
- dnpp-1 (Aspartyl aminopeptidase)
